Gene list: neuron fate specification (GO:0048665)
Species: Caenorhabditis elegans
Database: WormEnrichr library GO Biological Process GeneRIF Predicted zscore
Set type: genes predicted for the term from their co-expression with genes already linked to it

Genes (200):
F46H5.4, chd-7, dsl-3, C44H9.7, efn-4, afd-1, igcm-4, nhr-25, zig-10, W03G11.4, bath-38, ttyh-1, cutl-29, C05A9.2, cwn-1, C17H11.6, M03D4.4, sto-1, gei-4, vab-3, twf-2, dmd-5, lron-11, zfp-1, nlr-1,
dlg-1, myrf-2, cbp-1, ifa-3, hmg-1.1, crb-1, K04B12.2, fbxb-101, pxd-1, ztf-6, ceh-58, ceh-34, dsh-1, Y49A10A.2, cnd-1, scpl-3, F33E2.5, set-19, C08F1.11, cnt-2, hil-3, EEED8.15, atf-6, nab-1, ddr-2,
dpy-27, dex-1, cest-17, dyf-7, faxc-1, C08F1.10, nsy-1, cdc-25.2, lrch-1, ldb-1, syd-9, eya-1, syd-2, zag-1, F58H1.5, inso-1, ebax-1, fbxc-40, fbxc-51, jmjd-3.1, lbp-1, lgl-1, C05E11.3, C16H3.3, ceh-6,
R02D5.1, hmg-11, sox-2, C40A11.4, chd-3, plx-2, miz-1, mps-2, pha-4, mab-20, fbxb-77, ceh-27, baz-2, sup-37, F13C5.2, F20C5.6, let-526, hlh-14, Y51H4A.1, ncam-1, unc-3, F53B3.5, inx-3, sfrp-1, ceh-32,
B0250.12, hpk-1, ncx-3, dct-1, mig-10, tsp-17, mig-13, Y65A5A.1, tlp-1, rig-5, ZK287.1, lin-17, F14B4.1, osg-1, C06B8.7, ceh-20, F59C12.3, arrd-4, mec-8, egl-30, F47G4.4, flcn-1, atf-2, cst-1, toca-1,
grdn-1, cwn-2, dgn-1, T09B4.5, ftt-2, madd-2, mnp-1, hbl-1, sdn-1, mls-2, bath-9, irx-1, mig-2, somi-1, spc-1, pat-9, tsp-21, F57A8.1, spig-12, K09F5.6, unc-6, his-24, unc-5, C05D9.7, W04A8.4,
rig-1, pros-1, K01A2.3, F13E9.11, hmg-1.2, bet-2, T24B8.3, tbx-2, coh-1, mig-15, ptp-3, unc-62, sax-3, hlb-1, ptrn-1, scd-1, gldi-4, unc-130, syg-2, rabr-1, B0228.6, lin-66, C40A11.6, vab-23, ergi-1,
F52G3.1, cpg-24, nsy-4, daf-19, bed-2, ced-11, ceh-36, hst-3.2, F57G12.1, kal-1, F38B6.6, egl-46, K02E7.5, rsf-1, gogo-1, F59B2.8, R03H10.2, skr-21, F35D2.3, cfz-2, T26C12.3, ZK512.1, igcm-3, unc-84, vab-15
